GMP biosynthetic process
Homo sapiens, Gene Ontology annotations

The chemical reactions and pathways resulting in the formation of GMP, guanosine monophosphate.

Identifier: GO:0006177
Synonyms: GMP anabolism; GMP biosynthesis; GMP formation; GMP synthesis
Parent terms: is a purine ribonucleotide biosynthetic process; is a purine ribonucleoside monophosphate biosynthetic process; is a GMP metabolic process
Child terms with annotated genes: GMP salvage (6)
Aspect: biological process
Evidence codes: IBA biological aspect of ancestor; IDA direct assay; IEA electronic annotation; IMP mutant phenotype

Genes annotated directly (5):
- PFAS (phosphoribosylformylglycinamidine synthase): acts upstream of or within, IMP PMID:27590927 | involved in, IDA PMID:27590927
- ATIC (5-aminoimidazole-4-carboxamide ribonucleotide formyltransferase/IMP cyclohydrolase): acts upstream of or within, IDA PMID:26588576 | involved in, IDA PMID:26588576; IEA
- GART (phosphoribosylglycinamide formyltransferase, phosphoribosylglycinamide synthetase, phosphoribosylaminoimidazole synthetase): acts upstream of or within, IDA PMID:2183217 | involved in, IDA PMID:2183217; IEA
- GMPS (guanosine monophosphate synthase): acts upstream of or within, IDA PMID:8089153 | involved in, IEA; IBA
- PAICS (phosphoribosylaminoimidazole carboxylase and phosphoribosylaminoimidazolesuccinocarboxamide synthase): acts upstream of or within, IMP PMID:27590927 | involved in, IDA PMID:27590927

Genes annotated directly: involved in, IEA (4):
- IMPDH2 (inosine monophosphate dehydrogenase 2)
- PPAT (phosphoribosyl pyrophosphate amidotransferase)
- IMPDH1 (inosine monophosphate dehydrogenase 1)
- ADSL (adenylosuccinate lyase)

Further genes annotated to more specific terms (6):
- AMPD2 (adenosine monophosphate deaminase 2)
- ADK (adenosine kinase)
- APRT (adenine phosphoribosyltransferase)
- AMPD1 (adenosine monophosphate deaminase 1)
- HPRT1 (hypoxanthine phosphoribosyltransferase 1)
- ADA (adenosine deaminase)
